Organism: Mus musculus
Source: Mouse Genome Informatics, Mammalian Phenotype annotations of single-gene genotypes

Genes whose perturbation gives this phenotype (31):
- Cisd2 (CDGSH iron sulfur domain 2): Cisd2<Gt(XS0445)Wtsi>/Cisd2<Gt(XS0445)Wtsi> PMID:22343142
- Celsr1 (cadherin, EGF LAG seven-pass G-type receptor 1): Celsr1<ctb-2J>/Celsr1<ctb-2J>; Celsr1<ctb>/Celsr1<ctb>
- Relb (Relb proto-oncogene, NFKB subunit): Relb<Tg(H2-K1/GH1)106Bri>/Relb<Tg(H2-K1/GH1)106Bri> PMID:1443055
- Slc39a2 (solute carrier family 39 (zinc transporter), member 2): Slc39a2<tm1Gka>/Slc39a2<tm1Gka> PMID:17506078
- Dbnl (drebrin-like): Dbnl<tm1Jwnd>/Dbnl<tm1Jwnd> PMID:16601697; Dbnl<tm1Jwnd>/Dbnl<+> PMID:16601697
- Oat (ornithine aminotransferase): Oat<rhg>/Oat<rhg>
- Fas (Fas cell surface death receptor): Fas<lpr>/Fas<lpr> PMID:12787314
- Dsp (desmoplakin): Dsp<rul>/Dsp<rul> PMID:25659760
- E2f5 (E2F transcription factor 5): E2f5<tm1Dli>/E2f5<tm1Dli> PMID:9553039
- spc (sparse coat): spc/spc PMID:16028229
- Mecp2 (methyl CpG binding protein 2): Mecp2<tm1.1Jtc>/Y PMID:24283265
- Timp3 (tissue inhibitor of metalloproteinase 3): Timp3<tm1Rkho>/Timp3<tm1Rkho> PMID:11560951
- Atf4 (activating transcription factor 4): Atf4<tm1Tow>/Atf4<tm1Tow> PMID:11806972
- Prf1 (perforin 1 (pore forming protein)): Prf1<tm1Sdz>/Prf1<tm1Sdz> PMID:15069016
- Arid4a (AT-rich interaction domain 4A): Arid4a<tm1Alb>/Arid4a<tm1Alb> PMID:18728284
- Elovl3 (ELOVL fatty acid elongase 3): Elovl3<burf>/Elovl3<burf>
- Raf1 (Raf1 proto-oncogene, serine/threonine kinase): Raf1<tm2.1Ara>/Raf1<tm2.1Ara> PMID:22826437
- Lpin1 (lipin 1): Lpin1<fld>/Lpin1<fld> PMID:2050689
- Taco1 (translational activator of mitochondrially encoded cytochrome c oxidase I): Taco1<m1Anu>/Taco1<m1Anu> PMID:27319982
- Smad3 (SMAD family member 3): Smad3<tm1Par>/Smad3<tm1Par> PMID:9753318
- Krt10 (keratin 10): Krt10<tm2Tmm>/Krt10<tm2Tmm> PMID:15679119
- gs (glabrous): gs/gs
- Pkp3 (plakophilin 3): Pkp3<tm1.1Fvr>/Pkp3<tm1.1Fvr> PMID:18079750
- Trp63 (transformation related protein 63): Trp63<tm3Aam>/Trp63<+> PMID:23775923
- Eng (endoglin): Eng<tm1Mle>/Eng<+> PMID:10562296
- Wc (waved coat): Wc/Wc<+>
- Ovol1 (ovo like zinc finger 1): Ovol1<tm1Efu>/Ovol1<tm1Efu> PMID:9808631
- Lyz2 (lysozyme 2): Lyz2<tm1(HBEGF)Mtka>/Lyz2<+> PMID:17404282
- Adamts2 (ADAM metallopeptidase with thrombospondin type 1 motif 2): Adamts2<tm1Prc>/Adamts2<tm1Prc> PMID:29649548
- E2f3 (E2F transcription factor 3): E2f3<tm1Lees>/E2f3<tm1Lees> PMID:11909960
- Slc35c1 (solute carrier family 35, member C1): Slc35c1<tm1Cknr>/Slc35c1<tm1Cknr> PMID:17276979

Phenotype: ruffled hair
fuzzy, irregular appearance of the hair
Identifier: MP:0000420
Parent terms: is a abnormal coat appearance
